tumor necrosis factor receptor superfamily binding
Mus musculus, Gene Ontology annotations

Binding to a member of the tumor necrosis factor receptor superfamily.

Identifier: GO:0032813
Synonyms: TNF receptor superfamily binding
Parent terms: is a cytokine receptor binding
Child terms with annotated genes: death receptor binding (16); tumor necrosis factor receptor binding (33); CD40 receptor binding (2); CD27 receptor binding (1)
Aspect: molecular function
Evidence codes: IBA biological aspect of ancestor; IDA direct assay; IEA electronic annotation; IPI physical interaction; ISO sequence orthology

Genes annotated directly (8):
- Adam8 (a disintegrin and metallopeptidase domain 8): enables, ISO
- Fadd (Fas associated via death domain): enables, IEA; ISO
- Tnfsf10 (tumor necrosis factor (ligand) superfamily, member 10): enables, IPI with Tnfrsf22 (has input Tnfrsf22) PMID:12466268; IPI with Tnfrsf23 (has input Tnfrsf23) PMID:12466268
- Tnfsf11 (tumor necrosis factor (ligand) superfamily, member 11): enables, IDA PMID:19940926; IPI with UniProtKB:Q9Y6Q6 PMID:9367155
- Tnfsf18 (tumor necrosis factor (ligand) superfamily, member 18): enables, IDA PMID:14521928; IEA; IBA
- Tnfsf4 (tumor necrosis factor (ligand) superfamily, member 4): enables, IPI with Tnfrsf4 PMID:7749983; IBA; ISO; IEA
- Tnfsf9 (tumor necrosis factor (ligand) superfamily, member 9): enables, IPI with Tnfrsf9 (has input Tnfrsf9) PMID:18640726; IEA; IBA
- Traf2 (TNF receptor-associated factor 2): enables, IEA

Complexes and other annotated entities (1):
- Osteoprotegerin complex: enables, IDA PMID:30254073

Further genes annotated to more specific terms (38):
- Prdm4 (PR domain containing 4)
- Tnfsf13 (tumor necrosis factor (ligand) superfamily, member 13)
- Nucb2 (nucleobindin 2)
- Edaradd (EDAR associated via death domain)
- Tnfsf14 (tumor necrosis factor (ligand) superfamily, member 14)
- Tnf (tumor necrosis factor)
- Erap1 (endoplasmic reticulum aminopeptidase 1)
- Ltb (lymphotoxin B)
- Traf5 (TNF receptor-associated factor 5)
- Tmbim1 (transmembrane BAX inhibitor motif containing 1)
- Eda (ectodysplasin-A)
- Tnfsf8 (tumor necrosis factor (ligand) superfamily, member 8)
- Ripk1 (receptor (TNFRSF)-interacting serine-threonine kinase 1)
- Trim37 (tripartite motif-containing 37)
- Casp3 (caspase 3)
- Fem1b (fem 1 homolog b)
- Traf6 (TNF receptor-associated factor 6)
- Bex3 (brain expressed X-linked 3)
- Fasl (Fas ligand)
- Stat1 (signal transducer and activator of transcription 1)
- Tnfsf12 (tumor necrosis factor (ligand) superfamily, member 12)
- Tradd (TNFRSF1A-associated via death domain)
- Tnfsf13b (tumor necrosis factor (ligand) superfamily, member 13b)
- Traf3 (TNF receptor-associated factor 3)
- Cflar (CASP8 and FADD-like apoptosis regulator)
- Cd40lg (CD40 ligand)
- Cd70 (CD70 antigen)
- Dab2ip (disabled 2 interacting protein)
- Traf4 (TNF receptor associated factor 4)
- Tnfsf15 (tumor necrosis factor (ligand) superfamily, member 15)
- Traf1 (TNF receptor-associated factor 1)
- Casp8 (caspase 8)
- Babam2 (BRISC and BRCA1 A complex member 2)
- Nsmaf (neutral sphingomyelinase (N-SMase) activation associated factor)
- Ngf (nerve growth factor)
- Nol3 (nucleolar protein 3 (apoptosis repressor with CARD domain))
- Siva1 (SIVA1, apoptosis-inducing factor)
- Lta (lymphotoxin A)
